Organism: Homo sapiens
Source: Enrichr library BioPlex 2017
Set type: proteins that physically interact with the named protein or belong to its complex
Resource: http://bioplex.hms.harvard.edu/

Genes (12):
ALDH1L2, AURKB, FBXL14, KLHL18, LRCH3, LRRC10, LRRC39, LRRC42, LRRC57, LRRC8B, NEU4, SKP2

Set: SUGT1
